Phenotype: resistance to chemicals: decreased (promazine)
Species: Saccharomyces cerevisiae S288C
Database: Saccharomyces Genome Database phenotype annotations
Parent terms: is a resistance to chemicals: decreased

Genes whose perturbation gives this phenotype (8):
- PAF1 (Paf1p): null, classical genetics, increased sensitivity to treatment with promazine at the MIC75 concentration where 100 μM is the MIC PMID:28087837
- RIM101 (alkaline-responsive transcriptional regulator RIM101): null, classical genetics, increased sensitivity to treatment with promazine at the MIC75 concentration where 100 μM is the MIC PMID:28087837
- NGG1 (histone acetyltransferase NGG1): null, classical genetics, increased sensitivity to treatment with promazine at the MIC75 concentration where 100 μM is the MIC PMID:28087837
- BUR2 (Bur2p): null, classical genetics, increased sensitivity to treatment with promazine at the MIC75 concentration where 100 μM is the MIC PMID:28087837
- PAT1 (deadenylation-dependent mRNA-decapping factor PAT1): null, classical genetics, increased sensitivity to treatment with promazine at the MIC50 concentration where 100 μM is the MIC PMID:28087837
- AFT1 (DNA-binding transcription factor AFT1): null, classical genetics, increased sensitivity to treatment with promazine at the MIC50 concentration where 100 μM is the MIC PMID:28087837
- RDS1 (Rds1p): null, classical genetics, increased sensitivity to treatment with promazine at the MIC75 concentration where 100 μM is the MIC PMID:28087837
- SPT20 (Spt20p): null, classical genetics, increased sensitivity to treatment with promazine at the MIC50 concentration where 100 μM is the MIC PMID:28087837
